Set: 20054351-TableS3
Species: Homo sapiens
Database: Harmonizome dataset GeneSigDB Published Gene Signatures
Study: PMID:20054351
Link: http://genesigdb.org/genesigdb/signaturedetail.jsp?signatureId=20054351-TableS3
Set type: PubMedID
Association: gene-PubMedID associations by PubMedID of publication reporting gene signature
Measurement: association by data aggregation

Genes (10):
HYPK, SESN2, TMEM208, MAP3K11, ARID3B, RPL23A, JUND, TRAK1, MKNK2, EDF1
